Organism: Drosophila melanogaster
Source: Gene Ontology annotations
Aspect: biological process
Evidence codes: IDA direct assay

Genes annotated directly (1):
- Vmat (Vesicular monoamine transporter): involved in, IDA PMID:15849736

GO term: tyramine loading into synaptic vesicle
The active transport of tyramine neurotransmitters into a synaptic vesicle.
Identifier: GO:0160311
Parent terms: is a aminergic neurotransmitter loading into synaptic vesicle; is a organic hydroxy compound transport
